# endocrine signaling

Organism: Rattus norvegicus
Source: Gene Ontology annotations
Aspect: biological process
Evidence codes: ISO sequence orthology

The transfer of information from one cell to another, where an endocrine hormone is transported from the signal-producing cell to the receiving cell via the circulatory system (via blood, lymph or cerebrospinal fluid). The signaling cell and the receiving cell are often distant to each other.

Genes annotated directly (1):
- Adipoq (adiponectin, C1Q and collagen domain containing): involved in, ISO

Identifier: GO:0038002
Synonyms: endocrine signalling
Parent terms: is a cell-cell signaling; part of endocrine process
